Organism: Sus scrofa
Source: Gene Ontology annotations
Aspect: biological process
Evidence codes: IBA biological aspect of ancestor; IEA electronic annotation

Genes annotated directly: involved in, IEA (4):
- DOP1B (DOP1 leucine zipper like protein B)
- ERBB4 (erb-b2 receptor tyrosine kinase 4)
- NANOG (Nanog homeobox)
- SMAD2 (SMAD family member 2)

Genes annotated directly: involved in, IBA (7):
- CDX4 (caudal type homeobox 4)
- RIPPLY1 (ripply transcriptional repressor 1)
- CDX2 (caudal type homeobox 2)
- MEIS2 (Meis homeobox 2)
- CDX1 (caudal type homeobox 1)
- RIPPLY2 (ripply transcriptional repressor 2)
- MEIS3 (Meis homeobox 3)

Further genes annotated to more specific terms (19):
CHRD, MESP1, MESP2, NEUROG1, NRP1, NRP2, PLD6, SEMA3F, SMAD6, TDRD1, TDRD5, TDRD6, TDRD7, TDRKH, TIFAB, WNT1, WNT5A, WNT7A, WT1

GO term: embryonic pattern specification
The process that results in the patterns of cell differentiation that will arise in an embryo.
Identifier: GO:0009880
Parent terms: is a pattern specification process; part of embryo development
Child terms with annotated genes: embryonic axis specification (17); blastoderm segmentation (13)
